# regulation of oxidative stress-induced intrinsic apoptotic signaling pathway

Organism: Gallus gallus
Source: Gene Ontology annotations
Aspect: biological process
Evidence codes: IEA electronic annotation

Any process that modulates the frequency, rate or extent of an oxidative stress-induced intrinsic apoptotic signaling pathway.

Genes annotated directly (2):
- UBQLN1 (ubiquilin 1): involved in, IEA
- P4HB (prolyl 4-hydroxylase subunit beta): involved in, IEA

Further genes annotated to more specific terms (20):
LOC419074, ATF4, IL10, NFE2L2, HIF1A, SOD2, FZD1, HSPB1, RACK1, CTNNB1, FBXW7, PINK1, NONO, BAG5, PARK7, NME5, SFPQ, PARK2, SIRT1, MCL1

Identifier: GO:1902175
Synonyms: regulation of intrinsic apoptotic signaling pathway in response to oxidative stress
Parent terms: is a regulation of intrinsic apoptotic signaling pathway
Regulates: regulates intrinsic apoptotic signaling pathway in response to oxidative stress
Child terms with annotated genes: negative regulation of oxidative stress-induced intrinsic apoptotic signaling pathway (16); positive regulation of oxidative stress-induced intrinsic apoptotic signaling pathway (4); regulation of oxidative stress-induced neuron intrinsic apoptotic signaling pathway (12); regulation of intrinsic apoptotic signaling pathway in response to hydrogen peroxide (3)
